# Incontinentia pigmenti

Organism: Homo sapiens
Source: Orphanet rare diseases and associated genes

An X-linked syndromic muti-systemic ectodermal dysplasia presenting neonatally in females with a bullous rash along Blaschko's lines (BL) followed by verrucous plaques and hyperpigmented swirling patterns. It is further characterized by teeth abnormalities, alopecia, nail dystrophy and can affect the retinal and the central nervous system (CNS) microvasculature. It may have other aspects of ectodermal dysplasia such as sweat gland abnormalities. Germline pathogenic variants in males result in embryonic lethality.

Associated genes (1):
- IKBKG (inhibitor of nuclear factor kappa B kinase regulatory subunit gamma): disease-causing germline mutation(s), PMID:20301645

Identifier: ORPHA:464
Parent terms: is a Ectodermal dysplasia syndrome; is a Rare skin disease with inflammatory bowel disease; is a Neurocutaneous syndrome with epilepsy; is a Rare syndromic intellectual disability without multiple congenital anomalies/dysmorphic syndrome; is a Rare genetic disorder with progressive retinal vasculopathy as a major feature; is a Rare disorder with progressive retinal vasculopathy as a major feature; is a Rare disease with odontological manifestation
